Organism: Homo sapiens
Source: ChEA3 tissue library, upper GI
Content: genes co-expressed with the factor in samples of this tissue

Co-expressed genes (300):
KIFAP3, RPL15P18, ZFP69, CA11, TUBB3, RASGEF1A, ZNF671, BDH2, SYCE1L, CORO2B, FOLR1, AC005307.3, MRPL45, RBFOX2, RPS15AP40, RAC1P5, AC079807.1, DPYSL2, RAC3, CTD-2182N23.1, ELAVL4, ASIC2, CAP2, LTK, GAP43,
SPCS2P1, RP1-228H13.2, SMIM15, MAPT, PCSK1N, TUBB2B, AL590762.6, FXYD7, ARL8A, TCEAL4, TM4SF5, NBEAP1, TUBA1A, ARHGDIG, NDUFB8, APLP1, CALCA, BEX5, ZBTB49, FBLL1, PSMG2, BCRP3, NSG1, UCHL1, AC068724.1,
ZNF575, RPL23AP95, NWD2, TMEM14A, ARL6IP5, SYT11, PRMT2, TRIM67, RP11-383F6.1, DCAF15, UBE2L6, LAMTOR1, VAMP2, TCEAL2, CHST8, CAMTA1, ARL2, COX17, JAKMIP1, COMMD7, ATP5PBP1, MTFR1L, OR6C6, ENOX1, SEZ6L,
C2orf80, RPL30P2, HABP4, TRIM77BP, RPL17P2, AL360294.1, TCP10L2, RABAC1, RP11-313I2.5, OR6C64P, ART2P, DUX4L34, AC004069.1, OR2W6P, OR6C76, MAP1B, ABCB10P1, MLST8, RP11-681H10.1, GKAP1, ZDHHC20P3, RP11-471J7.1, HSPD1P6, RP11-365D23.2, AK6P1,
RP11-485M7.1, NT5CP1, RP4-657E11.10, GABARAPL2, RP11-1152B5.1, NACAP2, RP11-560O20.1, MORN4, RET, VPS35P1, OR4D10, RPS7, RP4-669P10.19, ST6GALNAC4P1, OR7E55P, FAHD1, POLR2K, PRPH, REM2, ZNF723, EIF3KP1, RTN1, NBPF17P, TMEM222, TCP10L3,
FMO11P, RP13-492C18.2, GTF2IP1, CTD-2265D6.2, DAMA-236L13.19, OR4E1, PKIA, DASS-312M4.10, ZDHHC16, HINT1, RP11-14C10.2, RUNDC3B, SLC8A1, FAHD2CP, TARS2, TAB1, CXorf49, CXorf49B, RP11-404G16.2, ABCB10P3, CHGB, TMEM59L, GJC3, UTP11, TGFB1I1,
APOL5, NUFIP1P1, RS1, COX4I1, RPS15AP5, MAP2, EBLN2, RP11-345K20.2, PNPT1P2, SMIM10L2A, TMEM178B, IFNA13, SPATA32, C18orf32, MMP28, GNG3, FCRLA, PCP4, VN1R74P, STBD1, PHOX2A, SERBP1P3, DBIL5P, ZFHX2, DYNC1LI2,
CACNG7, CALM2, ATP6V1G2, SCAND3P1, PHB1P4, COL25A1, PHF21B, RPL21P54, SARAF, CH17-53B9.2, EEF1E1-BLOC1S5, MPP2, NUTF2P6, ZCCHC12, SCML1, RP11-462B18.1, PDXP, OC90, CACNA1I, KCNIP4, DYNLT1, BEX1, MRPS15, LIX1, MRPL20,
AC008065.1, RTN4, CTB-47B8.1, NR2E1, SYBU, HUS1B, DYNC1I2, RNF112, DGCR6L, MARCHF4, DGKK, INA, RPAIN, PSMB7, CTD-2542C24.3, STMN4, SLC22A16, FSD1, NDUFA8, HMOX1, FSTL5, OR52Z1, TIMMDC1, CTD-2339M3.1, PRODH,
DPYSL3, NRXN1, LY6H, DPYSL5, PPM1M, RPL7AP4, GCNT7, PPIAP17, CCDC177, PCLO, TRAPPC2L, TUBB2A, CELF4, ANKRD19P, TRIM36, MYT1L, BEX4, SH2D3C, TCEAL1, ADGRB1, ATP5ME, RPL7P5, NEFM, CCDC136, RLIMP1,
H2AC19, GDAP1, SLC5A7, SLC29A3, NMB, DUSP8, YWHAQ, NDUFA3, FRG1KP, RPL19P20, RP11-430C1.2, TINAG, ADAMTS8, PIH1D1, GARIN5A, RP11-433O3.1, PSMB6, NEIL2, ATP5F1D, PGM2L1, PDS5B, NACAD, RPS26P4, PPP1R14A, PDZD11,
FAM89B, PI16, LDHAP4, RALA, DDX1, TREH, CBX3P4, NEDD8, SPDEF, RP11-618P17.4, DLX2, RP11-348M3.2, DKK3, MAP1LC3A, HIPK4, RPSAP40, NDUFA13, PSMG3, AC007394.3, TSPAN7, MAGEA8, CDK5, ARAP3, MEN1, LRRIQ3

Transcription factor: SNAPC2 (small nuclear RNA activating complex polypeptide 2)
